Organism: Homo sapiens
Source: ChEA3 tissue library, osteoblast
Content: genes co-expressed with the factor in samples of this tissue

Co-expressed genes (300):
RP11-106D4.3, CTD-2026D20.3, VENTXP5, MSANTD1, PIGFP2, H3C8, RP11-641C17.4, PTCH2, LCN15, PDE6C, RPL23AP36, AC004022.8, CTD-2651C21.3, GSTA9P, GAPDHP51, H1-3, RNF19BPY, H1-1, SSX2, CHCHD4P4, OR4F15, RP11-603J24.7, TEX13D, RPSAP67, NPM1P11,
ARIH2OS, RP11-358D17.1, RP11-247I13.6, RP11-580P21.1, MLIP, SATL1, L3MBTL4, RP11-496B10.1, RPS23P6, TRAJ16, KCNJ16, TUBB8P4, KRT26, IGHV1-3, ZNF965P, PRAP1, RP11-759A9.2, HNRNPH1P2, PKP4P1, TMPRSS11E, IGLV2-23, MTCO3P20, OR51A8P, TEX47, OR5M13P,
GSG1L2, PRSS29P, UGT2B27P, MTCO2P31, RP11-321E2.8, RP11-321E2.9, CTD-2396E7.7, LL22NC03-88E1.17, TRAJ42, OR4C48P, FRG2IP, OR4C7P, RP11-3K16.1, RP11-639F1.2, OR7A15P, RAB28P1, OSBPL9P4, RP11-158I3.1, CTD-2014B16.1, ADAM2, SIGLEC22P, UBE2WP1, HMX2, MARK2P5, INSM2,
CYP4F44P, RP11-515C16.1, UGT2B28, GOLGA5P1, RP11-630H24.3, SOX14, BCRP6, DUXAP3, RP11-507F16.1, TRAPPC2P7, TRBV7-7, AC009892.2, AC079907.1, AC138623.1, AF228730.5, DHFRP2, HMGN2P22, KRT18P43, LOC401913, RBMY1F, RP11-10F11.3, RP11-393B14.2, RP11-399L7.3, RP11-463J7.3, RP11-812E19.13,
RPSAP65, ELOCP12, ELOCP6, VN1R65P, CTB-49A3.1, FLT1P1, MED13P1, MTND1P17, OR4A21P, RHAG, RP11-104D21.2, RP11-12N13.2, RP11-191L9.5, RP11-368M16.8, RP11-424I3.1, RP11-488I4.2, RPL12P5, IGLV6-57, RP11-98P2.1, FAM30B, OR1E3, RP11-693I21.1, RPL19P18, OR1D3P, OR2AK2,
AC009541.1, OR7E145P, AC055733.1, MTCYBP29, RBMY1J, RP11-1016B18.1, CTD-2037K23.1, OR4A5, RP11-427E4.1, CETN1, ERN2, GUCA2B, GU182352.1, RP11-583F24.3, OR6C64P, RP1-101K10.4, AC006326.3, RP11-134L4.2, OR2T35, RP11-107P7.6, BCL9P1, RP11-404F10.5, KRTAP10-12, RP11-432M8.9, PRR23C,
RP11-690D19.1, WNT10A, AC073476.1, KRT126P, RP11-270C12.3, IL23R, DEFB105A, RP5-1128N12.2, SLC2A4, ZNF648, RP11-229C3.4, RP11-263C16.2, AMMECR1LP1, SNX18P23, OR2W5, RP1-249H1.3, CH17-124M20.1, CLK3P2, CKS1BP7, HMGN2P31, GIMAP2, CICP11, RP11-212F11.1, RP11-521C20.1, DEFB118,
RPA2P2, CRYBA1, LMX1A, POTEM, CTC-422A18.1, LGALS7, RP3-405J10.5, CTB-70D19.1, RP11-218F4.2, TARM1, RP11-123C21.1, CTB-25J19.1, KRTAP10-2, RP11-508N22.6, BNIP3P27, AC010412.1, AC022405.1, LINC02694, AF013593.1, OPRPN, TAAR4P, FEM1AP3, MTATP6P9, RP11-716D19.1, C8orf44,
C19orf81, RP1-296G17.3, CFAP141, TRIM43B, HNRNPCP9, BORCS7-ASMT, RP11-169D4.3, DEFB4B, RP11-549A6.1, RP11-662I13.1, RPL7P61, SLC22A10, LCE1E, AC006335.11, OR7E156P, PHOX2A, RP3-344J20.3, SPAG16, PNLIPRP2, LYZL2, LUZP6, SYCE1L, TCEAL5, ACTR3BP2, KRTAP4-4,
GCNT1P5, RAB44, AQP4, REM2, SEMG2, SERPINA2, RP4-789D17.4, PCMTD1P2, C7orf33, RP11-210H10__A.1, RP11-633G11.1, LINGO4, RP11-597D13.7, RP5-1107A17.2, HBA1, LRRC26, TRIM60, RPL31P49, RP11-3L10.3, OTOL1, OTOP2, RP11-83J16.1, KNG1, PRYP3, OLFM3,
UGT1A10, OR7C2, RP11-476I15.6, U82671.8, RP11-10G12.1, LHX3, MYT1, FAM24A, ITIH1, RP1-190J20.2, OR4F17, PRAMEF33, RP13-726E6.2, GPR149, RP11-398J16.1, RPS27P15, AC138517.5, SMIM8, AC007969.5, APOC3, TOPAZ1, RPL17P2, RP11-648O15.1, MEIG1, MRPL15P1,
LGALS4, RPSAP14, RPS23P1, OR1I1, NPM1P30, RPS3AP47, CEACAMP9, IGLVIV-66-1, RP11-33I11.3, IGHD, LRAT, IL22RA2, ZNF101P1, SLCO1B1, RP5-1055C14.6, RP4-539M6.18, SUMO2P17, SNX18P14, RP11-134E15.2, TCN1, CFAP299, BBIP1, ETF1P3, CTD-3236F5.1, SLC16A1P1

Transcription factor: FEZF2 (FEZ family zinc finger 2)
